myofibrillar myopathy 13 with rimmed vacuoles
Mus musculus, Alliance of Genome Resources disease annotations

A myofibrillar myopathy that is characterized by progressive muscle weakness and atrophy usually beginning in adulthood, although rare patients may have earlier onset, even in childhood and that has material basis in heterozygous mutation in the HSPB8 gene on chromosome 12q24.

Identifier: DOID:0051045
Synonyms: MFM13; myofibrillar myopathy 13; rimmed vacuolar myopathy
Parent terms: is a autosomal dominant disease; is a myofibrillar myopathy
Evidence codes: IEA electronic annotation

Associated genes (1):
- Hspb8 (heat shock protein family B (small) member 8): implicated via orthology, IEA based on HSPB8 (Hsa)
